# CEP170P1

Organism: Homo sapiens
Source: Harmonizome dataset Pathway Commons Protein-Protein Interactions
Set type: interacting protein
Association: protein-protein associations from low-throughput or high-throughput protein-protein interaction data
Measurement: association by data aggregation

centrosomal protein 170kDa pseudogene 1. This locus appears to be a transcribed pseudogene similar to centrosomal protein 170kDa (CEP170). An approximately 50 kb region upstream of this locus also is homologous to CEP170, but is not transcribed. [provided by RefSeq, Jul 2008] (NCBI Entrez Gene Database, 645455)

Genes (15):
KIFC3 CEP170 SERPINB6 RALYL LMO3 CENPO ABI3 SNAPIN CCDC120 AIMP2 BEGAIN KXD1 C1orf216 C19orf25 RUNX1T1

Link: http://www.ncbi.nlm.nih.gov/gene/645455
